zinc ion transmembrane transport
Homo sapiens, Gene Ontology annotations

A process in which a zinc II ion is transported from one side of a membrane to the other by means of some agent such as a transporter or pore.

Identifier: GO:0071577
Synonyms: zinc II ion transmembrane transport; zinc ion membrane transport; zinc transmembrane transport
Parent terms: is a zinc ion transport; is a monoatomic cation transmembrane transport
Child terms with annotated genes: zinc ion import into organelle (11); zinc ion import across plasma membrane (13); zinc export across plasma membrane (3)
Aspect: biological process
Evidence codes: IBA biological aspect of ancestor; IDA direct assay; IEA electronic annotation; IMP mutant phenotype; ISS sequence or structural similarity; TAS traceable author statement

Genes annotated directly (21):
- SLC30A1 (solute carrier family 30 member 1): involved in, TAS; IBA
- SLC30A10 (solute carrier family 30 member 10): involved in, IBA
- SLC30A2 (solute carrier family 30 member 2): involved in, IBA
- SLC30A3 (solute carrier family 30 member 3): involved in, IDA PMID:19521526; IMP PMID:26647834; IBA
- SLC30A4 (solute carrier family 30 member 4): involved in, IDA PMID:19521526; IBA; IEA
- SLC30A5 (solute carrier family 30 member 5): involved in, TAS
- SLC30A8 (solute carrier family 30 member 8): involved in, TAS; IBA
- SLC39A1 (solute carrier family 39 member 1): involved in, IDA PMID:11301334; IMP PMID:11301334; IMP PMID:12888280; TAS
- SLC39A10 (solute carrier family 39 member 10): involved in, IDA PMID:27274087; IDA PMID:30520657
- SLC39A13 (solute carrier family 39 member 13): involved in, IDA PMID:21917916; IBA; IEA; ISS PMID:18985159
- SLC39A14 (solute carrier family 39 member 14): involved in, IMP PMID:15642354; IDA PMID:21917916; TAS; IEA
- SLC39A2 (solute carrier family 39 member 2): involved in, IDA PMID:29791142; TAS; IEA
- SLC39A3 (solute carrier family 39 member 3): involved in, TAS; ISS; IEA
- SLC39A4 (solute carrier family 39 member 4): involved in, IDA PMID:31164399; TAS
- SLC39A5 (solute carrier family 39 member 5): involved in, ISS; IEA
- SLC39A6 (solute carrier family 39 member 6): involved in, IMP PMID:12839489; TAS
- SLC39A7 (solute carrier family 39 member 7): involved in, IDA PMID:14525538; TAS; IBA; IEA
- SLC39A8 (solute carrier family 39 member 8): involved in, IMP PMID:18390834; IDA PMID:19401385; TAS; IEA
- SLC39A9 (solute carrier family 39 member 9): involved in, IDA PMID:25014355; IDA PMID:28219737
- TRPM2 (transient receptor potential cation channel subfamily M member 2): involved in, IMP PMID:27068538
- TRPM3 (transient receptor potential cation channel subfamily M member 3): involved in, ISS

Genes annotated directly: involved in, IEA (5):
SLC11A1, SLC1A1, SLC11A2, TRPM7, SLC30A9

Complexes and other annotated entities (14):
- ZNT1 proton-coupled zinc antiporter homodimer: involved in, IEA
- ZNT1-ZNT2 proton-coupled zinc antiporter complex: involved in, IEA
- ZNT1-ZNT3 proton-coupled zinc antiporter complex: involved in, IEA
- ZNT1-ZNT4 proton-coupled zinc antiporter complex: involved in, IEA
- ZNT2 proton-coupled zinc antiporter homodimer: involved in, IEA
- ZNT2-ZNT10 proton-coupled zinc antiporter complex: involved in, IEA
- ZNT2-ZNT3 proton-coupled zinc antiporter complex: involved in, IEA
- ZNT2-ZNT4 proton-coupled zinc antiporter complex: involved in, IEA
- ZNT3 proton-coupled zinc antiporter homodimer: involved in, IEA
- ZNT3-ZNT10 proton-coupled zinc antiporter complex: involved in, IEA
- ZNT4 proton-coupled zinc antiporter homodimer: involved in, IEA
- ZNT4-ZNT10 proton-coupled zinc antiporter complex: involved in, IEA
- ZNT7 proton-coupled zinc antiporter complex: involved in, IEA
- ZNT8 proton-coupled zinc antiporter homodimer: involved in, IEA

Further genes annotated to more specific terms (6):
- SLC39A11 (solute carrier family 39 member 11)
- SLC30A6 (solute carrier family 30 member 6)
- TMEM163 (transmembrane protein 163)
- SLC30A7 (solute carrier family 30 member 7)
- AP3D1 (adaptor related protein complex 3 subunit delta 1)
- SLC39A12 (solute carrier family 39 member 12)
